Disease: pemphigus
Species: Drosophila melanogaster
Database: Alliance of Genome Resources disease annotations
Description: An autoimmune disease of skin and connective tissue that is characterized by blistering of the outer layer of the skin and mucous membranes (mouth, nose, throat, eyes, and genitals), causing lesions and blisters that are easily ruptured.
Identifier: DOID:9182
Parent terms: is a autoimmune disease of skin and connective tissue; is a bullous skin disease
Child terms with annotated genes: Hailey-Hailey disease (2)
Evidence codes: IEA electronic annotation

Associated genes (4):
- Cat (Catalase): marker via orthology, IEA based on CAT (Hsa)
- Snmp1 (Sensory neuron membrane protein 1): implicated via orthology, IEA based on CD36 (Hsa)
- CatB (Catalase B): marker via orthology, IEA based on CAT (Hsa)
- Snmp2 (Sensory neuron membrane protein 2): implicated via orthology, IEA based on CD36 (Hsa)

Further genes annotated to more specific terms (2):
PMCA, SPoCk
